Organism: Bos taurus
Source: Gene Ontology annotations
Aspect: biological process
Evidence codes: IEA electronic annotation; ISS sequence or structural similarity

Genes annotated directly (5):
- APOA2 (apolipoprotein A2): involved in, ISS; IEA
- CHI3L1 (chitinase 3 like 1): involved in, IEA; ISS
- F2R (coagulation factor II thrombin receptor): involved in, ISS; IEA
- F2RL1 (F2R like trypsin receptor 1): involved in, IEA; ISS
- LEP (leptin): involved in, IEA; ISS

Genes annotated directly: involved in, IEA (24):
CD244 CD74 CLEC7A DUOX1 ELANE FADD GDF2 IL1B IL6 LBP NOD1 NOD2 PRKD2 PYCARD RAB1A RIPK1 STAT3 SYK TIRAP TLR7 TLR8 TLR9 WNT5A ZNF580

Genes annotated directly: involved in, ISS (4):
DDIT3, HYAL2, ADIPOQ, NOS2

GO term: positive regulation of interleukin-8 production
Any process that activates or increases the frequency, rate, or extent of interleukin-8 production.
Identifier: GO:0032757
Synonyms: positive regulation of IL-8 production; up regulation of interleukin-8 production; up-regulation of interleukin-8 production; upregulation of interleukin-8 production
Parent terms: is a positive regulation of cytokine production; is a regulation of interleukin-8 production
Regulates: positively regulates interleukin-8 production
